ATXN7 (Homo sapiens): relations recorded in curated interaction databases

ATXN7 interacts with ACTN1 (IntAct/BioGRID) [PMID 21078624]; ACTN2 (IntAct/BioGRID) [PMID 21078624]; ACTN4 (IntAct/BioGRID) [PMID 21078624]; ADAM33 (IntAct/BioGRID) [PMID 21078624]; AGRN (IntAct/BioGRID) [PMID 21078624]; ATXN7L2 (BioGRID) [PMID 24981860]; ATXN7L3 (IntAct/BioGRID) [PMID 18206972, 19843541, 21746879, 24981860, 26186194, 27601583 and 2 more]; CARD10 (IntAct/BioGRID) [PMID 21078624]; CEP70 (IntAct/BioGRID) [PMID 21078624]; CEP72 (IntAct/BioGRID) [PMID 21078624]; COG6 (IntAct/BioGRID) [PMID 21078624]; CRIM1 (IntAct/BioGRID) [PMID 21078624]; CRX (BioGRID/HPRD) [PMID 11580893, 15932940]; DR1 (BioGRID) [PMID 24981860]; EFEMP1 (IntAct/BioGRID) [PMID 21078624]; EFEMP2 (IntAct/BioGRID) [PMID 21078624]; ENY2 (IntAct/BioGRID) [PMID 21746879, 24981860, 35271311]; EP300 (BioGRID) [PMID 15932940]; ESR1 (IntAct/BioGRID) [PMID 31527615]; ESR2 (BioGRID) [PMID 29509190]; FBN1 (IntAct/BioGRID) [PMID 21078624]; FN1 (IntAct/BioGRID) [PMID 21078624]; GOLGA2 (IntAct/BioGRID) [PMID 21078624]; GOLGA3 (IntAct/BioGRID) [PMID 21078624]; GPRASP1 (IntAct/BioGRID) [PMID 21078624].
ATXN7 interacts with GRN (IntAct/BioGRID) [PMID 21078624]; H1-4 (IntAct/BioGRID) [PMID 30021884]; H2BC10 (IntAct) [PMID 15115762]; H2BC4 (IntAct) [PMID 15115762]; H2BC6 (IntAct) [PMID 15115762]; H2BC7 (IntAct) [PMID 15115762]; H2BC8 (IntAct) [PMID 15115762]; H3C1 (IntAct) [PMID 15115762]; H3C10 (IntAct) [PMID 15115762]; H3C11 (IntAct) [PMID 15115762]; H3C12 (IntAct) [PMID 15115762]; H3C2 (IntAct) [PMID 15115762]; H3C3 (IntAct) [PMID 15115762]; H3C4 (IntAct) [PMID 15115762]; H3C6 (IntAct) [PMID 15115762]; H3C7 (IntAct) [PMID 15115762]; H3C8 (IntAct) [PMID 15115762]; HNF4A (IntAct/BioGRID) [PMID 35140242]; HNRNPL (BioGRID) [PMID 28611215]; ITPRID2 (IntAct/BioGRID) [PMID 21078624]; JAG2 (IntAct/BioGRID) [PMID 21078624]; KALRN (IntAct/BioGRID) [PMID 21078624]; KAT2A (IntAct/BioGRID/HPRD) [PMID 15115762, 15932940, 16494529, 17375202, 18206972, 19843541 and 2 more]; KAT2B (IntAct/BioGRID) [PMID 24981860]; KLF6 (IntAct/BioGRID) [PMID 35140242].
ATXN7 interacts with LAMB1 (IntAct/BioGRID) [PMID 21078624]; LAMB2 (IntAct/BioGRID) [PMID 21078624]; LRSAM1 (IntAct/BioGRID) [PMID 21078624]; LTBP4 (IntAct/BioGRID) [PMID 21078624]; MATN2 (IntAct/BioGRID) [PMID 21078624]; MCM2 (IntAct) [PMID 20634802]; MEGF6 (IntAct/BioGRID) [PMID 21078624]; MEGF8 (IntAct/BioGRID) [PMID 21078624]; MPRIP (IntAct/BioGRID) [PMID 21078624]; MYC (IntAct/BioGRID) [PMID 30415952, 35140242]; NELL1 (IntAct/BioGRID) [PMID 21078624]; NELL2 (IntAct/BioGRID) [PMID 21078624]; NOC2L (IntAct/BioGRID) [PMID 21078624]; NR3C1 (BioGRID) [PMID 31182584]; NTMT1 (IntAct) [PMID 20634802]; NUP62 (IntAct/BioGRID) [PMID 21078624]; PALB2 (BioGRID) [PMID 31685642]; PIAS1 (BioGRID) [PMID 19843541]; PICK1 (IntAct/BioGRID/HPRD) [PMID 16713569]; PML (BioGRID) [PMID 34795231]; PNMA1 (IntAct/BioGRID) [PMID 21078624]; PPP1R12C (IntAct/BioGRID) [PMID 21078624]; PRKN (BioGRID) [PMID 35256949]; PSMC1 (BioGRID/HPRD) [PMID 11734547]; PSMC2 (BioGRID) [PMID 11734547].
ATXN7 interacts with PSMC5 (BioGRID) [PMID 11734547]; PSMC6 (BioGRID) [PMID 11734547]; PSMD2 (BioGRID) [PMID 11734547]; PSMD7 (BioGRID) [PMID 11734547]; RAB3D (BioGRID) [PMID 35271311]; RABEP1 (IntAct/BioGRID) [PMID 21078624]; RAD23A (IntAct/BioGRID/HPRD) [PMID 16713569]; RNF31 (IntAct/BioGRID) [PMID 21078624]; RNF4 (BioGRID) [PMID 30559154]; RYBP (IntAct/BioGRID) [PMID 24981860]; SF3B3 (BioGRID) [PMID 35271311]; SGF29 (IntAct/BioGRID) [PMID 15932940, 20850016, 24981860, 33961781]; SIAH1 (IntAct/BioGRID) [PMID 21078624]; SLX4 (BioGRID) [PMID 37071664]; SNX1 (BioGRID) [PMID 21078624]; SORBS1 (IntAct) [PMID 23892081]; SPRY1 (IntAct/BioGRID) [PMID 21078624]; SUMO1 (BioGRID) [PMID 19843541]; SUMO2 (BioGRID) [PMID 19843541, 30559154]; SUMO3 (BioGRID) [PMID 30559154]; SUPT20H (IntAct/BioGRID) [PMID 19114550, 24981860, 33961781]; SUPT3H (IntAct/BioGRID) [PMID 15932940, 16494529, 18206972, 24981860]; SUPT7L (IntAct/BioGRID) [PMID 24981860]; TADA1 (IntAct/BioGRID) [PMID 24981860]; TADA2A (BioGRID) [PMID 15932940, 24981860].
ATXN7 interacts with TADA2B (IntAct/BioGRID) [PMID 24981860]; TADA3 (IntAct/BioGRID) [PMID 15932940, 24981860]; TAF10 (IntAct/BioGRID/HPRD) [PMID 15115762, 17375202, 18206972, 19114550, 24981860]; TAF12 (IntAct/BioGRID) [PMID 15932940, 16494529, 24981860, 33961781, 35271311]; TAF5L (IntAct/BioGRID) [PMID 15932940, 24981860]; TAF6L (IntAct/BioGRID) [PMID 24981860, 28514442, 33961781]; TAF9 (IntAct/BioGRID) [PMID 15932940, 24981860]; TAF9B (IntAct/BioGRID) [PMID 24981860]; TBP (BioGRID) [PMID 15932940]; THY1 (IntAct/BioGRID) [PMID 21078624]; TP53BP2 (IntAct/BioGRID/HPRD) [PMID 16713569]; TRAF2 (IntAct/BioGRID) [PMID 21078624]; TRIM23 (IntAct/BioGRID) [PMID 21078624]; TRIM27 (IntAct/BioGRID) [PMID 21078624]; TRIM54 (IntAct/BioGRID) [PMID 21078624]; TRRAP (IntAct/BioGRID/HPRD) [PMID 15115762, 15932940, 16494529, 17375202, 18206972, 24981860 and 1 more]; TXNDC11 (IntAct/BioGRID) [PMID 21078624]; UBE2I (BioGRID) [PMID 19843541]; UBQLN2 (IntAct/BioGRID) [PMID 21078624]; USP22 (IntAct/BioGRID) [PMID 18206972, 18206973, 19843541, 21746879, 24981860, 26195632 and 1 more]; USP27X (BioGRID) [PMID 24981860]; USP51 (BioGRID) [PMID 24981860]; VCP (BioGRID) [PMID 23652004]; VWF (IntAct/BioGRID) [PMID 21078624].
ATXN7 is affected by zinc atom (IntAct) [PMID 9603525, 10373431, 10591645, 11406595, 11564863, 14681455 and 12 more].
ATXN7 is in a complex with ATXN7L3 (IntAct/CORUM) [PMID 9603525, 10373431, 10591645, 11406595, 11564863, 14681455 and 13 more]; ENY2 (IntAct/CORUM) [PMID 9603525, 10373431, 10591645, 11406595, 11564863, 14681455 and 13 more]; KAT2A (IntAct/CORUM) [PMID 9603525, 10373431, 10591645, 11406595, 11564863, 12601814 and 15 more]; KAT2B (IntAct) [PMID 11564863, 14681455, 15115762, 18206972, 18250150, 18936164 and 8 more]; SAP130 (CORUM) [PMID 18838386]; SF3B3 (IntAct/CORUM) [PMID 9603525, 10373431, 10591645, 11564863, 12601814, 14681455 and 13 more]; SF3B5 (IntAct) [PMID 11564863, 14681455, 15115762, 18206972, 18250150, 18936164 and 8 more]; SGF29 (IntAct/CORUM) [PMID 11564863, 14681455, 15115762, 18206972, 18250150, 18838386 and 9 more]; SUPT20H (IntAct/CORUM) [PMID 11564863, 14681455, 15115762, 18206972, 18250150, 18838386 and 9 more]; SUPT3H (IntAct/CORUM) [PMID 9603525, 10373431, 10591645, 11406595, 11564863, 12601814 and 15 more]; SUPT7L (IntAct/CORUM) [PMID 11564863, 14681455, 15115762, 18206972, 18250150, 18838386 and 9 more]; TADA1 (IntAct/CORUM) [PMID 11564863, 14681455, 15115762, 18206972, 18250150, 18838386 and 9 more]; TADA2B (IntAct/CORUM) [PMID 11564863, 14681455, 15115762, 18206972, 18250150, 18838386 and 9 more]; TADA3 (IntAct/CORUM) [PMID 9603525, 10373431, 10591645, 11406595, 11564863, 12601814 and 15 more]; TAF10 (IntAct/CORUM) [PMID 9603525, 10373431, 10591645, 11406595, 11564863, 12601814 and 15 more]; TAF12 (IntAct/CORUM) [PMID 9603525, 10373431, 10591645, 11406595, 11564863, 12601814 and 15 more]; TAF13 (CORUM) [PMID 10591645]; TAF2 (IntAct/CORUM) [PMID 9603525, 10373431, 10591645, 11406595, 12601814, 14681455 and 4 more]; TAF4 (IntAct/CORUM) [PMID 9603525, 10373431, 10591645, 11406595, 12601814, 14681455 and 4 more]; TAF5 (IntAct/CORUM) [PMID 9603525, 10373431, 10591645, 11406595, 12601814, 14681455 and 4 more]; TAF5L (IntAct/CORUM) [PMID 9603525, 10373431, 10591645, 11406595, 11564863, 12601814 and 15 more]; TAF6 (IntAct/CORUM) [PMID 9603525, 10373431, 10591645, 11406595, 12601814, 14681455 and 4 more]; TAF6L (IntAct/CORUM) [PMID 9603525, 10373431, 10591645, 11564863, 12601814, 14681455 and 14 more]; TAF7 (IntAct/CORUM) [PMID 9603525, 10373431, 10591645, 11406595, 12601814, 14681455 and 4 more]; TAF9 (IntAct/CORUM) [PMID 9603525, 10373431, 10591645, 11406595, 11564863, 12601814 and 15 more].
ATXN7 is in a complex with TAF9B (CORUM) [PMID 15899866]; TRRAP (IntAct/CORUM) [PMID 9603525, 10373431, 10591645, 11406595, 11564863, 12601814 and 15 more]; USP22 (IntAct/CORUM) [PMID 9603525, 10373431, 10591645, 11406595, 11564863, 14681455 and 13 more].